Gene set: pyrazine chemotaxis defective WBPhenotype:0000480
Species: Caenorhabditis elegans
Database: WormEnrichr library Phenotypes WormBase 2018
Set type: genes associated with a phenotype

Genes (14):
- egl-4 (cGMP-dependent protein kinase;cGMP-dependent protein kinase egl-4)
- che-3 (Cytoplasmic dynein 2 heavy chain 1)
- frh-1 (Frataxin, mitochondrial)
- ocr-2 (Ion transport domain-containing protein)
- grk-2 (G protein-coupled receptor kinase 2)
- odr-7 (Nuclear hormone receptor family member odr-7)
- R13H8.4 (ncRNA)
- R13H8.3 (ncRNA)
- osm-9 (Ion transport domain-containing protein)
- W02B3.8 (ncRNA)
- R13H8.5 (ncRNA)
- egl-32
- odr-3 (Guanine nucleotide-binding protein alpha-17 subunit)
- daf-16 (Forkhead box protein O)
